malignant glioma
Mus musculus, miEAA, MNDR precursor

microRNAs (15):
mmu-mir-127, mmu-mir-140, mmu-mir-146a, mmu-mir-149, mmu-mir-182, mmu-mir-183, mmu-mir-191, mmu-mir-192, mmu-mir-379, mmu-mir-425, mmu-mir-455, mmu-mir-541, mmu-mir-708, mmu-mir-712, mmu-mir-744
